Drosophila yakuba: curated Gene Ontology annotations (part 1 of 2)
Source: UniProt-GOA
Evidence codes: IC inferred by curator; IGI genetic interaction; IMP mutant phenotype; ISS sequence or structural similarity; ND no data

D-amino acid transport (biological process, GO:0042940)
- NAAT1 (Sodium-dependent nutrient amino acid transporter 1): involved in, ISS

DNA synthesis involved in double-strand break repair via homologous recombination (biological process, GO:0043150)
- okr (DNA repair and recombination protein RAD54-like): involved in, ISS

L-tryptophan catabolic process (biological process, GO:0006569)
- v (Tryptophan 2,3-dioxygenase): involved in, ISS

Mo-molybdopterin cofactor biosynthetic process (biological process, GO:0006777)
- mal (Molybdenum cofactor sulfurase): involved in, ISS
- Uba4 (Adenylyltransferase and sulfurtransferase MOCS3): involved in, ISS
- Mocs2B (Molybdopterin synthase catalytic subunit): involved in, ISS
- Mocs2A (Molybdopterin synthase sulfur carrier subunit): involved in, ISS

NADP+ metabolic process (biological process, GO:0006739)
- Zw (Glucose-6-phosphate 1-dehydrogenase): involved in, ISS

Wnt signaling pathway (biological process, GO:0016055)
- osa (Trithorax group protein osa): involved in, ISS

anaphase-promoting complex-dependent catabolic process (biological process, GO:0031145)
- GE15576 (Ubiquitin-conjugating enzyme E2 S): involved in, ISS

biological_process (biological process, GO:0008150)
- RpL17 (Large ribosomal subunit protein uL22): involved in, ND
- GE15286 (NFU1 iron-sulfur cluster scaffold homolog, mitochondrial): involved in, ND
- GE18198 (FHIP family protein GE18198): involved in, ND
- cbx (Protein crossbronx): involved in, ND
- GE15417 (NAD(P)H-hydrate epimerase): involved in, ND
- WDY (WD repeat-containing protein on Y chromosome): involved in, ND
- GE17491 (DM7 family protein GE17491): involved in, ND
- RpS14a (Small ribosomal subunit protein uS11): involved in, ND
- GE14456 (Protein CDV3 homolog): involved in, ND
- GE24201 (WD repeat-containing protein 55 homolog): involved in, ND
- RpS11 (Small ribosomal subunit protein uS17): involved in, ND
- clu (Protein clueless): involved in, ND
- GE13821 (Protein crossbronx-like): involved in, ND
- RpL38 (Large ribosomal subunit protein eL38): involved in, ND
- GE13669 (L-asparaginase-like protein GE13669): involved in, ND
- GE17493 (DM7 family protein GE17493): involved in, ND

cGMP metabolic process (biological process, GO:0046068)
- Pde6 (cGMP-specific 3',5'-cyclic phosphodiesterase): involved in, ISS

calcium ion homeostasis (biological process, GO:0055074)
- Nmdar1 (Glutamate [NMDA] receptor subunit 1): involved in, ISS

cell adhesion (biological process, GO:0007155)
- otk (Tyrosine-protein kinase-like otk): involved in, ISS

chemical synaptic transmission (biological process, GO:0007268)
- Nmdar1: involved in, ISS

chromatin organization (biological process, GO:0006325)
- Sgf11 (SAGA-associated factor 11 homolog): involved in, ISS

chromatin remodeling (biological process, GO:0006338)
- Art4 (Histone-arginine methyltransferase CARMER): involved in, ISS
- okr: involved in, ISS

cilium assembly (biological process, GO:0060271)
- dtr (Dynein axonemal assembly factor 1 homolog): involved in, ISS

circadian rhythm (biological process, GO:0007623)
- dyw (Circadian clock-controlled protein daywake): involved in, ISS

cytoskeleton-dependent intracellular transport (biological process, GO:0030705)
- hook (Protein hook): involved in, ISS

defense response to Gram-positive bacterium (biological process, GO:0050830)
- Anp (Andropin): involved in, ISS PMID:1899226

determination of adult lifespan (biological process, GO:0008340)
- hook: involved in, ISS
- mth (G protein-coupled receptor Mth): involved in, IMP PMID:10995474

dorsal appendage formation (biological process, GO:0046843)
- cact (NF-kappa-B inhibitor cactus): involved in, ISS PMID:12930753

dorsal/ventral pattern formation (biological process, GO:0009953)
- bai (Transmembrane emp24 domain-containing protein bai): involved in, ISS
- eca (Transmembrane emp24 domain-containing protein eca): involved in, ISS

double-strand break repair via homologous recombination (biological process, GO:0000724)
- okr: involved in, ISS

embryo development ending in birth or egg hatching (biological process, GO:0009792)
- kay (Transcription factor kayak): involved in, ISS

endocytosis (biological process, GO:0006897)
- hook: involved in, ISS

epigenetic regulation of gene expression (biological process, GO:0040029)
- caly (Ubiquitin carboxyl-terminal hydrolase calypso): involved in, ISS

exit from mitosis (biological process, GO:0010458)
- GE15576: involved in, ISS

flagellated sperm motility (biological process, GO:0030317)
- asun (Protein asunder): involved in, ISS

germ-line stem cell population maintenance (biological process, GO:0030718)
- Usp36 (Ubiquitin carboxyl-terminal hydrolase 36): involved in, ISS
- mael (Protein maelstrom): involved in, ISS

glucose 6-phosphate metabolic process (biological process, GO:0051156)
- Zw: involved in, ISS

glucose homeostasis (biological process, GO:0042593)
- foxo (Forkhead box protein O): involved in, ISS

glyceraldehyde-3-phosphate metabolic process (biological process, GO:0019682)
- Tpi (Triosephosphate isomerase): involved in, ISS

heterochromatin formation (biological process, GO:0031507)
- caly: involved in, ISS

homologous chromosome segregation (biological process, GO:0045143)
- mtrm (Protein matrimony): involved in, ISS PMID:14525923

imaginal disc development (biological process, GO:0007444)
- Idgf1 (Chitinase-like protein Idgf1): involved in, ISS
- Idgf3 (Chitinase-like protein Idgf3): involved in, ISS

imaginal disc-derived wing margin morphogenesis (biological process, GO:0008587)
- osa: involved in, ISS
- wls (Protein wntless): involved in, ISS

insulin receptor signaling pathway (biological process, GO:0008286)
- chico (Insulin receptor substrate 1): involved in, ISS

insulin-like growth factor receptor signaling pathway (biological process, GO:0048009)
- chico: involved in, ISS

ionotropic glutamate receptor signaling pathway (biological process, GO:0035235)
- Nmdar1: involved in, ISS

iron-sulfur cluster assembly (biological process, GO:0016226)
- GE22682 (Probable cytosolic Fe-S cluster assembly factor GE22682): involved in, ISS
- Nubp1 (Cytosolic Fe-S cluster assembly factor Nubp1 homolog): involved in, ISS

lipid metabolic process (biological process, GO:0006629)
- sws (Neuropathy target esterase sws): involved in, ISS

long-term memory (biological process, GO:0007616)
- Nmdar1: involved in, ISS

mRNA export from nucleus (biological process, GO:0006406)
- e(y)2 (Enhancer of yellow 2 transcription factor): involved in, ISS

maintenance of mitotic sister chromatid cohesion (biological process, GO:0034088)
- GE24275 (MAU2 chromatid cohesion factor homolog): involved in, ISS
- Dyak\GE18632 (Nipped-B protein): involved in, ISS

male meiosis chromosome separation (biological process, GO:0051308)
- tef (Protein teflon): involved in, ISS

male-specific antibacterial humoral response (biological process, GO:0006962)
- Anp: involved in, ISS PMID:1899226

maturation of LSU-rRNA from tricistronic rRNA transcript (SSU-rRNA, 5.8S rRNA, LSU-rRNA) (biological process, GO:0000463)
- GE13328 (Ribosome biogenesis protein WDR12 homolog): involved in, ISS
- GE10391 (Pescadillo homolog): involved in, ISS

meiotic DNA repair synthesis (biological process, GO:0000711)
- okr: involved in, ISS

meiotic metaphase chromosome alignment (biological process, GO:0051311)
- Spc25 (Kinetochore protein Spc25): involved in, ISS PMID:17333235

meiotic spindle organization (biological process, GO:0000212)
- Spc25: involved in, ISS PMID:17333235

membrane organization (biological process, GO:0061024)
- sws: involved in, ISS

microtubule severing (biological process, GO:0051013)
- spas (Spastin): involved in, ISS

mitochondrial DNA replication (biological process, GO:0006264)
- Dyak\GE10270 (DNA 5'-3' helicase): involved in, ISS

mitochondrial electron transport, succinate to ubiquinone (biological process, GO:0006121)
- GE21507 (Succinate dehydrogenase assembly factor 2-B, mitochondrial): involved in, ISS
- GE23226 (Succinate dehydrogenase assembly factor 2-A, mitochondrial): involved in, ISS

mitochondrial proton-transporting ATP synthase complex assembly (biological process, GO:0033615)
- Dyak\anon-EST:fe2A5 (Anon-EST:fe2A5): involved in, IGI with SGD:S000005259 PMID:10386611

mitochondrial translation (biological process, GO:0032543)
- mRRF2 (Ribosome-releasing factor 2, mitochondrial): involved in, ISS

mitochondrial translational elongation (biological process, GO:0070125)
- mEFG1 (Elongation factor G, mitochondrial): involved in, ISS

mitotic metaphase chromosome alignment (biological process, GO:0007080)
- Spc25: involved in, ISS PMID:17534428

negative regulation of DNA-templated transcription (biological process, GO:0045892)
- mael: involved in, ISS
- GE16340 (Bifunctional lysine-specific demethylase and histidyl-hydroxylase NO66): involved in, ISS

negative regulation of cell growth (biological process, GO:0030308)
- foxo: involved in, ISS

negative regulation of cell population proliferation (biological process, GO:0008285)
- foxo: acts upstream of, ISS

negative regulation of insulin receptor signaling pathway (biological process, GO:0046627)
- foxo: involved in, ISS

negative regulation of macroautophagy (biological process, GO:0016242)
- Usp36: involved in, ISS

negative regulation of mitotic recombination (biological process, GO:0045950)
- WRNexo (3'-5' exonuclease): involved in, ISS

negative regulation of synaptic assembly at neuromuscular junction (biological process, GO:0045886)
- Fsn (F-box/SPRY domain-containing protein 1): involved in, ISS
- dbo (Kelch-like protein diablo): involved in, ISS

negative regulation of translation (biological process, GO:0017148)
- smg (Protein Smaug): involved in, ISS

neuromuscular synaptic transmission (biological process, GO:0007274)
- Fsn: involved in, ISS

neuron apoptotic process (biological process, GO:0051402)
- sws: involved in, ISS

neutral amino acid transport (biological process, GO:0015804)
- NAAT1: involved in, ISS

nuclear-transcribed mRNA catabolic process, nonsense-mediated decay (biological process, GO:0000184)
- GE13372 (Nonsense-mediated mRNA decay factor SMG8): involved in, ISS

nucleosome assembly (biological process, GO:0006334)
- His4 (Histone H4): involved in, ISS PMID:11922104; involved in, ISS

olfactory learning (biological process, GO:0008355)
- Nmdar1: involved in, ISS

oogenesis (biological process, GO:0048477)
- wuho (tRNA (guanine-N(7)-)-methyltransferase non-catalytic subunit wuho): involved in, ISS

peptidyl-arginine methylation, to asymmetrical-dimethyl arginine (biological process, GO:0019919)
- Art4: involved in, ISS

periodic partitioning by pair rule gene (biological process, GO:0007366)
- lilli (AF4/FMR2 family member lilli): involved in, ISS

phosphatidylcholine metabolic process (biological process, GO:0046470)
- sws: involved in, ISS

photoreceptor cell differentiation (biological process, GO:0046530)
- osa: involved in, ISS
- flower (Calcium channel flower): involved in, ISS

piRNA processing (biological process, GO:0034587)
- mael: involved in, ISS

positive regulation of DNA-templated transcription (biological process, GO:0045893)
- Eaf (Ell-associated factor Eaf): involved in, ISS
- Sgf11: involved in, ISS

positive regulation of Wnt signaling pathway (biological process, GO:0030177)
- wls: involved in, ISS

positive regulation of hippo signaling (biological process, GO:0035332)
- Kibra (Protein kibra): involved in, ISS

positive regulation of meiotic DNA double-strand break formation (biological process, GO:1903343)
- Dyak\GE16279 (RING-type domain-containing protein): involved in, ISS

positive regulation of microtubule polymerization (biological process, GO:0031116)
- Jupiter (Microtubule-associated protein Jupiter): involved in, ISS

positive regulation of protein secretion (biological process, GO:0050714)
- wls: involved in, ISS

positive regulation of transcription by RNA polymerase II (biological process, GO:0045944)
- e(y)2: involved in, ISS

primary miRNA processing (biological process, GO:0031053)
- Ars2 (Serrate RNA effector molecule homolog): involved in, ISS

protein N-linked glycosylation (biological process, GO:0006487)
- GE22313 (Dolichyl-diphosphooligosaccharide--protein glycosyltransferase subunit 4): involved in, ISS

protein adenylylation (biological process, GO:0018117)
- GE13868 (Protein adenylyltransferase Fic): involved in, ISS

protein autoprocessing (biological process, GO:0016540)
- hh (Protein hedgehog): involved in, ISS

protein deglycosylation (biological process, GO:0006517)
- GE19290 (Putative N(4)-(beta-N-acetylglucosaminyl)-L-asparaginase GE19290): involved in, ISS

protein deubiquitination (biological process, GO:0016579)
- Usp36: involved in, ISS

protein maturation (biological process, GO:0051604)
- Ciao1 (Probable cytosolic iron-sulfur protein assembly protein Ciao1): involved in, ISS

protein-FAD linkage (biological process, GO:0018293)
- GE21507: involved in, ISS
- GE23226: involved in, ISS

rRNA pseudouridine synthesis (biological process, GO:0031118)
- NHP2 (H/ACA ribonucleoprotein complex subunit 2-like protein): involved in, ISS

regulation of DNA-templated transcription (biological process, GO:0006355)
- osa: involved in, ISS
- foxo: involved in, ISS
- Art4: involved in, ISS
- lilli: involved in, ISS

regulation of cell population proliferation (biological process, GO:0042127)
- RpS21 (Small ribosomal subunit protein eS21): involved in, ISS

regulation of circadian sleep/wake cycle, sleep (biological process, GO:0045187)
- qvr (UPAR/Ly6 domain-containing protein qvr): involved in, ISS

regulation of cytoskeleton organization (biological process, GO:0051493)
- lilli: involved in, ISS

regulation of double-strand break repair via homologous recombination (biological process, GO:0010569)
- GE16425 (Regulator of telomere elongation helicase 1 homolog): involved in, ISS

regulation of fertilization (biological process, GO:0080154)
- asun: involved in, ISS

regulation of intracellular protein transport (biological process, GO:0033157)
- wls: involved in, ISS

regulation of lipid metabolic process (biological process, GO:0019216)
- foxo: involved in, ISS

regulation of lipid transport (biological process, GO:0032368)
- lilli: involved in, ISS

regulation of membrane potential (biological process, GO:0042391)
- Nmdar1: involved in, ISS

regulation of mitotic cell cycle (biological process, GO:0007346)
- asun: involved in, ISS

regulation of translational initiation (biological process, GO:0006446)
- eIF3b (Eukaryotic translation initiation factor 3 subunit B): involved in, ISS
- eIF3a (Eukaryotic translation initiation factor 3 subunit A): involved in, ISS
- eIF3d2 (Eukaryotic translation initiation factor 3 subunit D-2): involved in, ISS
- eIF3d1 (Eukaryotic translation initiation factor 3 subunit D-1): involved in, ISS

regulatory ncRNA-mediated gene silencing (biological process, GO:0031047)
- mael: involved in, ISS

regulatory ncRNA-mediated post-transcriptional gene silencing (biological process, GO:0035194)
- Ars2: involved in, ISS

response to UV (biological process, GO:0009411)
- TotB (Protein Turandot B): involved in, ISS
- TotZ (Protein Turandot Z): involved in, ISS
- TotA (Protein Turandot A): involved in, ISS

response to bacterium (biological process, GO:0009617)
- Dyak\GE28655 (Protein Turandot X): involved in, ISS
- TotA: involved in, ISS

response to cold (biological process, GO:0009409)
- TotA: involved in, ISS

response to gravity (biological process, GO:0009629)
- shep (Protein alan shepard): involved in, ISS

response to heat (biological process, GO:0009408)
- TotB: involved in, ISS
- TotE (Protein Turandot E): involved in, ISS
- Dyak\GE28655: involved in, ISS
- TotZ: involved in, ISS
- TotM (Protein Turandot M): involved in, ISS
- TotA: involved in, ISS

response to ionizing radiation (biological process, GO:0010212)
- okr: involved in, ISS

response to mechanical stimulus (biological process, GO:0009612)
- TotA: involved in, ISS

response to oxidative stress (biological process, GO:0006979)
- Dyak\GE28655: involved in, ISS
- TotZ: involved in, ISS
- TotA: involved in, ISS

response to starvation (biological process, GO:0042594)
- mth: involved in, ISS

response to water deprivation (biological process, GO:0009414)
- TotA: involved in, ISS

retinal ganglion cell axon guidance (biological process, GO:0031290)
- otk: involved in, ISS

ribosomal small subunit biogenesis (biological process, GO:0042274)
- RpS9 (Small ribosomal subunit protein uS4): involved in, ISS
- Mat89Ba (Nucleolar protein 6): involved in, ISS

ribosome disassembly (biological process, GO:0032790)
- mRRF2: involved in, ISS

segment polarity determination (biological process, GO:0007367)
- hh: involved in, ISS
- ci (Protein cubitus interruptus): involved in, ISS
- wls: involved in, ISS

segment specification (biological process, GO:0007379)
- osa: involved in, ISS

sex differentiation (biological process, GO:0007548)
- janA (Sex-regulated protein janus-A): involved in, ISS
- janB (Sex-regulated protein janus-B): involved in, ISS

smooth muscle contraction (biological process, GO:0006939)
- Dsk (Drosulfakinins): involved in, ISS

smoothened signaling pathway (biological process, GO:0007224)
- iHog (Interference hedgehog): involved in, ISS

sodium ion transport (biological process, GO:0006814)
- NAAT1: involved in, ISS

somatic stem cell population maintenance (biological process, GO:0035019)
- Usp36: involved in, ISS

sperm individualization (biological process, GO:0007291)
- soti (Male-specific protein scotti): involved in, ISS
